Relations of Homo sapiens RPS19BP1 in MSigDB transcription factor motif sets, through Pathway Commons

RPS19BP1 has its expression controlled by ELK1; SP1.